Organism: Canis lupus familiaris
Source: Gene Ontology annotations
Aspect: molecular function
Evidence codes: IEA electronic annotation

Genes annotated directly (3):
- VAPA (VAMP associated protein A): enables, IEA
- VAPB (VAMP associated protein B and C): enables, IEA
- MOSPD2 (motile sperm domain containing 2): enables, IEA

GO term: FFAT motif binding
Binding to a FFAT motif, a short motif containing diphenylalanine in an acidic tract that targets proteins to the cytosolic surface of the ER and to the nuclear membrane by binding directly to members of the VAP (VAMP-associated protein) protein family.
Identifier: GO:0033149
Parent terms: is a protein domain specific binding
